GO term: positive regulation of transcription elongation by RNA polymerase II
Species: Rattus norvegicus
Database: Gene Ontology annotations
Description: Any process that activates or increases the frequency, rate or extent of transcription elongation, the extension of an RNA molecule after transcription initiation and promoter clearance by the addition of ribonucleotides, catalyzed by RNA polymerase II.
Identifier: GO:0032968
Synonyms: positive regulation of RNA elongation from RNA polymerase II promoter; positive regulation of transcription elongation from RNA polymerase II promoter
Parent terms: is a positive regulation of DNA-templated transcription, elongation; is a regulation of transcription elongation by RNA polymerase II; is a positive regulation of transcription by RNA polymerase II
Regulates: positively regulates transcription elongation by RNA polymerase II
Aspect: biological process
Evidence codes: IBA biological aspect of ancestor; IDA direct assay; IEA electronic annotation; IMP mutant phenotype; ISO sequence orthology; ISS sequence or structural similarity

Genes annotated directly (17):
- Cdk9 (cyclin-dependent kinase 9): involved in, ISS; ISO
- Tox4 (TOX high mobility group box family member 4): involved in, ISS; ISO
- Cdc73 (cell division cycle 73): involved in, IBA
- Eloc (elongin C): involved in, IDA PMID:8202474
- Btbd18 (BTB domain containing 18): involved in, IEA
- Gtf2f1 (general transcription factor IIF subunit 1): involved in, IEA
- Ell3 (elongation factor for RNA polymerase II 3): involved in, IBA
- Cdk13 (cyclin-dependent kinase 13): involved in, IBA; ISO
- Eapp (E2F-associated phosphoprotein): acts upstream of or within, ISO
- Ikzf1 (IKAROS family zinc finger 1): acts upstream of or within, ISO
- Brd4 (bromodomain containing 4): acts upstream of or within, ISO | involved in, ISO
- Ell2l1 (elongation factor for RNA polymerase II 2 like 1): involved in, IBA
- Ppp1r10 (protein phosphatase 1, regulatory subunit 10): involved in, ISS; IEA; ISO
- Ppp1ca (protein phosphatase 1 catalytic subunit alpha): involved in, ISS; IEA; ISO
- Map2k1 (mitogen activated protein kinase kinase 1): involved in, IMP PMID:18086894
- Cdk12 (cyclin-dependent kinase 12): involved in, IBA; ISO
- Cbx7 (chromobox 7): involved in, IMP PMID:19706751

Genes annotated directly: involved in, IEA; ISO (8):
Aff1, Ell, Ldb1, Pwwp2a, Pwwp2b, Supt5h, Wdr82, Zmynd8

Genes annotated directly: involved in, ISO (5):
Ccnt2, Ctnnb1, Dab2, Ccnk, Ccnt1
